22319597
Mus musculus, miEAA, miRBase Pubmed precursor

microRNAs (100):
- mmu-let-7j
- mmu-mir-130c
- mmu-mir-133c
- mmu-mir-145b
- mmu-mir-195b
- mmu-mir-21b
- mmu-mir-21c
- mmu-mir-30f
- mmu-mir-378c
- mmu-mir-378d
- mmu-mir-451b
- mmu-mir-496b
- mmu-mir-5124b
- mmu-mir-6335
- mmu-mir-6336
- mmu-mir-6337
- mmu-mir-6338
- mmu-mir-6339
- mmu-mir-6340
- mmu-mir-6341
- mmu-mir-6342
- mmu-mir-6343
- mmu-mir-6344
- mmu-mir-6345
- mmu-mir-6346
- mmu-mir-6347
- mmu-mir-6348
- mmu-mir-6349
- mmu-mir-6350
- mmu-mir-6351
- mmu-mir-6352
- mmu-mir-6353
- mmu-mir-6354
- mmu-mir-6355
- mmu-mir-6356
- mmu-mir-6357
- mmu-mir-6358
- mmu-mir-6359
- mmu-mir-6360
- mmu-mir-6361
- mmu-mir-6362
- mmu-mir-6363
- mmu-mir-6364
- mmu-mir-6365
- mmu-mir-6366
- mmu-mir-6367
- mmu-mir-6368
- mmu-mir-6369
- mmu-mir-6370
- mmu-mir-6371
- mmu-mir-6372
- mmu-mir-6373
- mmu-mir-6374
- mmu-mir-6375
- mmu-mir-6376
- mmu-mir-6377
- mmu-mir-6378
- mmu-mir-6379
- mmu-mir-6380
- mmu-mir-6381
- mmu-mir-6382
- mmu-mir-6383
- mmu-mir-6384
- mmu-mir-6385
- mmu-mir-6386
- mmu-mir-6387
- mmu-mir-6388
- mmu-mir-6389
- mmu-mir-6390
- mmu-mir-6391
- mmu-mir-6392
- mmu-mir-6393
- mmu-mir-6394
- mmu-mir-6395
- mmu-mir-6396
- mmu-mir-6397
- mmu-mir-6398
- mmu-mir-6399
- mmu-mir-6400
- mmu-mir-6401
- mmu-mir-6402
- mmu-mir-6403
- mmu-mir-6404
- mmu-mir-6405
- mmu-mir-6406
- mmu-mir-6407
- mmu-mir-6408
- mmu-mir-6409
- mmu-mir-6410
- mmu-mir-6411
- mmu-mir-6412
- mmu-mir-6413
- mmu-mir-6414
- mmu-mir-6415
- mmu-mir-6416
- mmu-mir-6417
- mmu-mir-6418
- mmu-mir-6419
- mmu-mir-6420
- mmu-mir-873b
